Streptosporangium roseum DSM 43021: curated Gene Ontology annotations
Source: UniProt-GOA
Evidence codes: IDA direct assay

4-hydroxyproline epimerase activity (molecular function, GO:0047580)
- Sros_6004 (4-hydroxyproline 2-epimerase): enables, IDA PMID:24980702
